Organism: Saccharomyces cerevisiae S288C
Source: Gene Ontology annotations
Aspect: biological process
Evidence codes: IDA direct assay; IEA electronic annotation; ISA sequence alignment

Genes annotated directly (2):
- MSR1 (arginine--tRNA ligase MSR1): involved in, IEA; ISA PMID:7607232
- YDR341C (arginine--tRNA ligase): involved in, IDA PMID:9622124; IEA

GO term: arginyl-tRNA aminoacylation
The process of coupling arginine to arginyl-tRNA, catalyzed by arginyl-tRNA synthetase. The arginyl-tRNA synthetase is a class-I synthetase. The activated amino acid is transferred to the 2'-OH group of an alanine accetping tRNA. The 2'-O-aminoacyl-tRNA will ultimately migrate to the 3' position via transesterification.
Identifier: GO:0006420
Parent terms: is a tRNA aminoacylation for protein translation
Child terms with annotated genes: mitochondrial arginyl-tRNA aminoacylation (1)
